Organism: Mus musculus
Source: Mouse Genome Informatics, Mammalian Phenotype annotations of single-gene genotypes

Genes whose perturbation gives this phenotype (5):
- Arhgap18 (Rho GTPase activating protein 18): Arhgap18<tm1a(KOMP)Wtsi>/Arhgap18<tm1a(KOMP)Wtsi> PMID:28701309
- Hspb6 (heat shock protein family B (small) member 6): Hspb6<em1Cya>/Hspb6<em1Cya> PMID:38237739
- Klf15 (Kruppel-like transcription factor 15): Klf15<tm1Jain>/Klf15<tm1Jain> PMID:20375365
- Micu2 (mitochondrial calcium uptake 2): Micu2<Gt(OST409343)Lex>/Micu2<Gt(OST409343)Lex> PMID:29073106
- Nos3 (nitric oxide synthase 3, endothelial cell): Nos3<tm1Unc>/Nos3<tm1Unc> PMID:19036847

Phenotype: increased susceptibility to induced aneurysm formation
increased frequency, rate or severity of aneurysm formation following experimental induction of heart or vessel wall weakening by chemical and/or physical means
Identifier: MP:0031274
Synonyms: decreased resistance to induced aneurysm formation; reduced resistance to induced aneurysm formation
Parent terms: is a abnormal susceptibility to induced aneurysm formation
Child terms with annotated genes: increased susceptibility to aneurysm induced morbidity/mortality (2)
